# isomerase activity

Organism: Escherichia coli K-12
Source: Gene Ontology annotations
Aspect: molecular function
Evidence codes: IDA direct assay; IEA electronic annotation; NAS non-traceable author statement

Catalysis of the geometric or structural changes within one molecule. Isomerase is the systematic name for any enzyme of EC class 5.

Genes annotated directly (2):
- lsrG ((4S)-4-hydroxy-5-phosphonooxypentane-2,3-dione isomerase): enables, IDA PMID:21454635; IEA
- paaG (putative ring 1,2-epoxyphenylacetyl-CoA isomerase (oxepin-CoA forming)): enables, IDA PMID:20660314

Genes annotated directly: enables, IEA (15):
fucU rhaM gutQ queA yihR scpA pptA agaS galM kdsD rpiB yphB yihS rbsD yeaD

Complexes and other annotated entities (1):
- Enoyl CoA hydratase/isomerase complex: enables, NAS PMID:22961985

Further genes annotated to more specific terms (134):
- agaI (putative deaminase AgaI)
- alr (alanine racemase 1)
- alsE (D-allulose-6-phosphate 3-epimerase)
- araA (L-arabinose isomerase)
- araD (L-ribulose-5-phosphate 4-epimerase AraD)
- aroM (protein AroM)
- bepA (beta-barrel assembly-enhancing protease)
- caiD (crotonobetainyl-CoA hydratase)
- cas3 (CRISPR-associated endonuclease/helicase Cas3)
- cpsG (phosphomannomutase)
- dadX (alanine racemase 2)
- dapF (diaminopimelate epimerase)
- dbpA (ATP-dependent RNA helicase DbpA)
- deaD (ATP-dependent RNA helicase DeaD)
- deoB (phosphopentomutase)
- dinG (ATP-dependent DNA helicase DinG)
- dnaB (replicative DNA helicase)
- dnaJ (chaperone protein DnaJ)
- dsbA (thiol:disulfide oxidoreductase DsbA)
- dsbC (protein disulfide isomerase DsbC)
- dsbG (protein sulfenic acid reductase and chaperone DsbG)
- entC (isochorismate synthase EntC)
- epmB (lysine 2,3-aminomutase)
- fabA (beta-hydroxyacyl-acyl carrier protein dehydratase/isomerase)
- fadB (multifunctional enoyl-CoA hydratase, 3-hydroxyacyl-CoA epimerase, Delta(3)-cis- Delta(2)-trans-enoyl-CoA isomerase, L-3-hydroxyacyl-CoA dehydrogenase)
- fadJ (multifunctional 3-hydroxyacyl-CoA dehydrogenase/3-hydroxyacyl-CoA epimerase/enoyl-CoA hydratase FadJ)
- fklB (peptidyl-prolyl cis-trans isomerase FklB)
- fkpA (peptidyl-prolyl cis-trans isomerase/OMP chaperone FkpA)
- fkpB (peptidyl-prolyl cis-trans isomerase FkpB)
- folX (dihydroneopterin triphosphate 2'-epimerase)
- frlC (fructoselysine 3-epimerase)
- ftsK (cell division DNA translocase FtsK)
- fucI (L-fucose isomerase)
- fumA (fumarase A)
- galE (UDP-glucose 4-epimerase)
- glf (UDP-galactopyranose mutase)
- glmM (phosphoglucosamine mutase)
- gmhA (D-sedoheptulose 7-phosphate isomerase)
- gpmA (2,3-bisphosphoglycerate-dependent phosphoglycerate mutase)
- gpmM (2,3-bisphosphoglycerate-independent phosphoglycerate mutase)
- gyrA (DNA gyrase subunit A)
- gyrB (DNA gyrase subunit B)
- helD (DNA helicase IV)
- hemL (glutamate-1-semialdehyde 2,1-aminomutase)
- hisA (1-(5-phosphoribosyl)-5-)
- hrpA (ATP-dependent 3'->5' RNA helicase HrpA)
- hrpB (RNA-dependent NTPase HrpB)
- hslU (ATPase component of the HslVU protease)
- hyi (hydroxypyruvate isomerase)
- idi (isopentenyl-diphosphate Delta-isomerase)
- kduI (5-dehydro-4-deoxy-D-glucuronate isomerase)
- lhr (ATP-dependent helicase Lhr)
- manA (mannose-6-phosphate isomerase)
- menF (isochorismate synthase MenF)
- metC (cystathionine beta-lyase/L-cysteine desulfhydrase/alanine racemase)
- murI (glutamate racemase)
- nanE (putative N-acetylmannosamine-6-phosphate 2-epimerase)
- nanM (N-acetylneuraminate mutarotase)
- nanQ (N-acetylneuraminate anomerase)
- nnr (NAD(P)HX epimerase/NAD(P)HX dehydratase)
- parC (DNA topoisomerase IV subunit A)
- parE (DNA topoisomerase IV subunit B)
- pgi (glucose-6-phosphate isomerase)
- pgm (phosphoglucomutase)
- pheA (fused chorismate mutase/prephenate dehydratase)
- ppiA (peptidyl-prolyl cis-trans isomerase A)
- ppiB (peptidyl-prolyl cis-trans isomerase B)
- ppiC (peptidyl-prolyl cis-trans isomerase C)
- ppiD (periplasmic folding chaperone)
- priA (primosomal protein N')
- proQ (RNA chaperone ProQ)
- purE (N(5)-carboxyaminoimidazole ribonucleotide mutase)
- rarA (replication-associated recombination protein A)
- recB (exodeoxyribonuclease V subunit RecB)
- recC (exodeoxyribonuclease V subunit RecC)
- recD (exodeoxyribonuclease V subunit RecD)
- recG (ATP-dependent DNA helicase RecG)
- recQ (ATP-dependent DNA helicase RecQ)
- rep (ATP-dependent DNA helicase Rep)
- rfaD (ADP-L-glycero-D-mannoheptose 6-epimerase)
- rfbC (dTDP-4-dehydrorhamnose 3,5-epimerase)
- rhaA (L-rhamnose isomerase)
- rhlB (ATP-dependent RNA helicase RhlB)
- rhlE (ATP-dependent RNA helicase RhlE)
- rho (transcription termination factor Rho)
- rluA (23S rRNA pseudouridine(746) and tRNA pseudouridine(32) synthase)
- rluB (23S rRNA pseudouridine(2605) synthase)
- rluC (23S rRNA pseudouridine(955/2504/2580) synthase)
- rluD (23S rRNA pseudouridine(1911/1915/1917) synthase)
- rluE (23S rRNA pseudouridine(2457) synthase)
- rluF (23S rRNA pseudouridine(2604) and tRNA(Tyr) pseudouridine(35) synthase)
- rnr (RNase R)
- rpe (ribulose-phosphate 3-epimerase)
- rpiA (ribose-5-phosphate isomerase A)
- rsuA (16S rRNA pseudouridine(516) synthase)
- ruvA (Holliday junction branch migration complex subunit RuvA)
- ruvB (Holliday junction branch migration complex subunit RuvB)
- sgbE (L-ribulose-5-phosphate 4-epimerase SgbE)
- sgbU (putative L-xylulose 5-phosphate 3-epimerase)
- sgcE (putative epimerase SgcE)
- slyD (FKBP-type peptidyl-prolyl cis-trans isomerase SlyD)
- smf (protein Smf)
- srmB (ATP-dependent RNA helicase SrmB)
- surA (chaperone SurA)
- tig (trigger factor)
- topA (DNA topoisomerase I)
- topB (DNA topoisomerase III)
- tpiA (triose-phosphate isomerase)
- trpC (fused indole-3-glycerol phosphate synthase/phosphoribosylanthranilate isomerase)
- truA (tRNA pseudouridine(38-40) synthase)
- truB (tRNA pseudouridine(55) synthase)
- truC (tRNA pseudouridine(65) synthase)
- truD (tRNA pseudouridine(13) synthase)
- tyrA (fused chorismate mutase/prephenate dehydrogenase)
- ulaE (L-ribulose-5-phosphate 3-epimerase UlaE)
- ulaF (L-ribulose-5-phosphate 4-epimerase UlaF)
- uvrD (DNA helicase II)
- uxaC (D-glucoronate/D-galacturonate isomerase)
- wecB (UDP-N-acetylglucosamine 2-epimerase)
- xylA (xylose isomerase)
- ybhH (putative isomerase YbhH)
- ycgM (oxaloacetate tautomerase)
- ycjG (L-Ala-D/L-Glu epimerase)
- ycjR (3-dehydro-D-guloside 4-epimerase)
- ycjU (beta-phosphoglucomutase)
- yfcF (glutathione S-transferase YfcF)
- ygbM (putative 2-oxo-tetronate isomerase YgbM)
- ygeA (amino acid racemase YgeA)
- yhfW (putative mutase YhfW)
- yibF (glutathione transferase-like protein YibF)
- yoaA (ATP-dependent DNA helicase YoaA)
- yqaB (fructose-1-phosphate phosphatase YqaB)
- yrdD (putative DNA topoisomerase)
- ytjC (putative phosphatase)

Identifier: GO:0016853
Parent terms: is a catalytic activity
Child terms with annotated genes: racemase and epimerase activity (36); cis-trans isomerase activity (12); intramolecular oxidoreductase activity (34); intramolecular transferase activity (33); intramolecular lyase activity (1); S-adenosylmethionine:tRNA ribosyltransferase-isomerase activity (1); macromolecular conformation isomerase activity (37)
